Disease: familial atrial myxoma
Species: Homo sapiens
Database: GenCC gene-disease validity submissions
Identifier: MONDO:0009719

Genes (1):
- PRKAR1A (protein kinase cAMP-dependent type I regulatory subunit alpha): supportive (autosomal dominant, Orphanet) PMID:10973256; strong (autosomal dominant, PanelApp Australia) PMID:10973256 PMID:11115848
